Organism: Homo sapiens
Source: DisGeNET, all sources
Class: Sign or Symptom

Score below 0.1, mostly text-mined (15):
- ADRA1A (adrenoceptor alpha 1A)
- ADRA2B (adrenoceptor alpha 2B)
- BRS3 (bombesin receptor subtype 3)
- CYP3A4 (cytochrome P450 family 3 subfamily A member 4)
- EDNRA (endothelin receptor type A)
- GPR42 (G protein-coupled receptor 42)
- SLC10A2 (solute carrier family 10 member 2)
- SSTR4 (somatostatin receptor 4)
- LPAR2 (lysophosphatidic acid receptor 2)
- CXCR6 (C-X-C motif chemokine receptor 6)
- ACKR3 (atypical chemokine receptor 3)
- PNPLA3 (patatin like domain 3, 1-acylglycerol-3-phosphate O-acyltransferase)
- MRGPRX4 (MAS related GPR family member X4)
- GPBAR1 (G protein-coupled bile acid receptor 1)
- MRGPRX1 (MAS related GPR family member X1)

Disease: Cholestatic pruritus
UMLS: C1535964
